# ZNF608 (zinc finger protein 608)

Organism: Homo sapiens
Source: ChEA3 tissue library, all tissues
Content: genes co-expressed with the factor in samples of this tissue

Co-expressed genes (300):
SEC63, GCFC2, TTBK2, ZNF766, SH3RF1, KLHL2, BLMH, RP11-492I2.1, MARCHF6, RPA2, GARIN5A, RP11-52B19.1, TRABD2B, PBRM1, ZFTA, RPL17P43, ATF4P3, TAF1L, CTD-2503O16.1, PLAAT5, GLI3, VANGL2, ZBTB34, QRICH2, FOXRED2,
CBX1P1, ORC1, OSGEPL1, STOX2, ZNF462, CDH2, CPSF2, GPSM1, MAP1B, NINL, PTPRD, AC021876.4, FAM181A, PDE10A, CSNK1G1, MAP2, CRB2, DPYSL5, TUBB2B, FNBP1L, PTPN13, SBK1, FZD3, AUTS2, TCAF1P1,
MEX3A, CHD7, HMGB1P26, NCAM1, DPYSL3, SEC61A2, POU3F3, RUFY2, ATCAY, RP11-434D12.1, GPC2, KIF1B, VASH1, ADGRL2, IL17RD, RP4-682E18.1, PTPRS, TUBA1A, RPL17P11, RP11-77K12.5, PKD1P6, PLEKHA8, SDK2, RCOR2, AL513523.1,
AL513523.2, RUFY3, AFDN, RP11-109G23.1, ZNF521, UBXN7, NREP, MAP6, RPL7AP57, ZFHX4, BCL9, TBC1D24, CRMP1, ASPHD2, MEX3B, AC013267.1, RBFOX2, CBX1, PSMA2P1, RP3-403A15.5, NEDD4L, TBC1D3I, CEP170, RP5-837I24.5, RP11-81A22.5,
ROBO1, CBX5, AC073325.2, ADGRL3, KIF5C, PHF21B, TENM4, MAGED4B, BNIP3P1, ALMS1, CDK2AP1, TCAF1, TMEFF1, RP4-591B8.2, NBPF1, PCBP4, GREB1L, FZD2, DCLK1, CTD-2553L13.7, CRACD, MPDZ, RCBTB2, FAM161A, NDN,
CECR2, MYEF2, RP11-30B1.1, PTPRG, LRRN1, TP53BP1, CLASP1, PRTG, ABI2, RBM5, AC009517.2, CELF3, TET1, NAV1, DPYSL4, ASXL3, DCHS1, KIF3A, TAOK1, CDON, CLASP2, RP11-312A15.3, RP11-382A20.3, TNKS, NEUROD6,
SYT11, RP11-476B13.2, ZNF677, UBN2, HDAC2, KIDINS220, CCDC136, TENM3, MYH10, TUBB3, INA, STMN2, RP4-756H11.5, LRP2, ZIC1, MARCKSL1, MEIS3, ZNF518A, NES, SRGAP3, TTC3, NKAIN1, PCNX4, PCDHGB6, DRAXIN,
PGAP1, LGR4, KIAA0408, FAT3, NEO1, ITSN1, NDUFB4P1, TLE1, RP11-1079K10.1, RP11-715I4.1, FIGNL2, WSB1, TUT4, AGPAT4, ELAVL3, ITGA6, ZNF423, DNAJC18, KDM5B, RPL26P3, MSANTD3-TMEFF1, ZNF704, KLC1, GPM6A, CSRNP3,
NBEA, TIA1, ELAVL4, ST8SIA2, CCDC150, MIB1, GTF2I, RP1-153P14.3, MAGI1, PHIP, CTNNA2, PLGLB1, AGAP1, BICD1, CACHD1, AC008850.3, SEMA6A, BAZ2B, RP11-537E18.1, ATAT1, DRC11, ACKR5, ACVR2B, SALL2, ZSCAN18,
SALL1, CCDC180, AC096649.1, EFS, SORCS2, DST, RPL17P1, KMT2A, NOVA1, SDK1, LHX2, TULP4, IGLON5, RPL12P47, GDF10, C8orf48, MPP2, CTD-2540L5.9, MDK, DNER, CARHSP1, ANK2, NLGN2, TSSK1B, CCDC196,
PAK3, GBX1, UBE2V1P1, EFNB1, SEPTIN3, STMN4, RPL23P10, DBN1, PNISR, MTCL3, DISP3, GDF11, THAP12P9, RP13-926M18.1, FEZ1, HECW1, PRRC2B, MACROH2A2, FEZF1, RNASE11, CADM1, NACAD, CELSR3, KLHL23, TUBB2A,
ARHGAP21, TMEM47, FAM171A2, PNMA8A, CTD-2046J7.1, RP11-324H7.1, ZNF532, KIF21A, RND2, CCER2, SMARCC1, PTK2, RTN3P1, DDAH2, CASK, FXYD6, SCAMP1, PKIA, CHD4, PLEKHG1, ZFR2, POU2F1, TTC9B, MLLT11, NFASC
